Organism: Bos taurus
Source: Gene Ontology annotations
Aspect: molecular function
Evidence codes: IBA biological aspect of ancestor; IEA electronic annotation

Genes annotated directly (3):
- ADCYAP1R1 (ADCYAP receptor type I): enables, IEA
- VIPR1: enables, IEA; IBA
- VIPR2: enables, IEA; IBA

GO term: vasoactive intestinal polypeptide receptor activity
Combining with vasoactive intestinal polypeptide to initiate a change in cell activity.
Identifier: GO:0004999
Parent terms: is a G protein-coupled receptor activity
